Organism: Mus musculus
Source: Mouse Genome Informatics, Mammalian Phenotype annotations of single-gene genotypes

Genes whose perturbation gives this phenotype (41):
- Angptl2 (angiopoietin-like 2): Angptl2<tm1Yo>/Angptl2<tm1Yo> PMID:19723494
- B4galt1 (UDP-Gal:betaGlcNAc beta 1,4- galactosyltransferase, polypeptide 1): B4galt1<tm1Yiw>/B4galt1<tm1Yiw> PMID:15039218
- Ccl2 (C-C motif chemokine ligand 2): Ccl2<tm1Rol>/Ccl2<tm1Rol> PMID:9463410; Ccl2<tm1Rol>/Ccl2<tm1Rol> PMID:15774854; Ccl2<tm1Rol>/Ccl2<tm1Rol> PMID:17431224; 2 more
- Ccr2 (C-C motif chemokine receptor 2): Ccr2<tm1Brv>/Ccr2<tm1Brv> PMID:9362535; Ccr2<tm1Mae>/Ccr2<tm1Mae> PMID:19641140; Ccr2<tm1Ifc>/Ccr2<tm1Ifc> PMID:12504109; 2 more
- Ccr5 (C-C motif chemokine receptor 5): Ccr5<tm1Kuz>/Ccr5<tm1Kuz> PMID:10528159
- Cdkn1a (cyclin dependent kinase inhibitor 1A): Cdkn1a<tm1Tyj>/Cdkn1a<tm1Tyj> PMID:16651620
- Cmklr1 (chemerin chemokine-like receptor 1): Cmklr1<tm1Drg>/Cmklr1<tm1Drg> PMID:18391062
- Csf1 (colony stimulating factor 1 (macrophage)): Csf1<op>/Csf1<op> PMID:17431224
- Csf2 (colony stimulating factor 2 (granulocyte-macrophage)): Csf2<tm1Ard>/Csf2<tm1Ard> PMID:10684813
- Cx3cr1 (C-X3-C motif chemokine receptor 1): Cx3cr1<tm1Ifc>/Cx3cr1<tm1Ifc> PMID:11544273; Cx3cr1<tm1Litt>/Cx3cr1<tm1Litt> PMID:18843253
- Cxcr3 (C-X-C motif chemokine receptor 3): Cxcr3<tm1Wwh>/Cxcr3<tm1Wwh> PMID:15718500; Cxcr3<tm1Wwh>/Y PMID:15718500
- Dock10 (dedicator of cytokinesis 10): Dock10<tm1Thar>/Dock10<tm1Thar> PMID:32241915
- Dock11 (dedicator of cytokinesis 11): Dock11<tm1Thar>/Dock11<tm1Thar> PMID:32241915
- Flt1 (FMS-like tyrosine kinase 1): Flt1<tm1Msh>/Flt1<tm1Msh> PMID:9689083
- Foxo6 (forkhead box O6): Foxo6<tm1(KOMP)Vlcg>/Foxo6<tm1(KOMP)Vlcg> PMID:25944898
- Fpr2 (formyl peptide receptor 2): Fpr2<tm1Rjf>/Fpr2<tm1Rjf> PMID:20107188; Fpr2<tm1.2Jimw>/Fpr2<tm1.2Jimw> PMID:20200280
- Gpr132 (G protein-coupled receptor 132): Gpr132<tm1Witt>/Gpr132<tm1Witt> PMID:15383458
- Il33 (interleukin 33): Il33<tm1(KOMP)Vlcg>/Il33<tm1(KOMP)Vlcg> PMID:25617473
- Il4ra (interleukin 4 receptor, alpha): Il4ra<tm1Fbb>/Il4ra<tm1Fbb> PMID:15142530
- Itga4 (integrin alpha 4): Itga4<tm1Mgin>/Itga4<tm1Mgin> PMID:16470243
- Itgb3 (integrin beta 3): Itgb3<tm1Hyn>/Itgb3<tm1Hyn> PMID:17184791
- Lgals3 (lectin, galactose binding, soluble 3): Lgals3<tm1Poi>/Lgals3<tm1Poi> PMID:18250477
- Litaf (LPS-induced TN factor): Litaf<tm1.1Ics>/Litaf<tm1.1Ics> PMID:22729949
- Mcoln2 (mucolipin 2): Mcoln2<tm1e.1(KOMP)Wtsi>/Mcoln2<tm1e.1(KOMP)Wtsi> PMID:26432893
- Mmp7 (matrix metallopeptidase 7): Mmp7<tm1Lmm>/Mmp7<tm1Lmm> PMID:10642592
- Myo9b (myosin IXb): Myo9b<tm1.2Bah>/Myo9b<tm1.2Bah> PMID:20566876
- Ninj1 (ninjurin 1): Ninj1<tm1Gto>/Ninj1<tm1Gto> PMID:24347169
- Pik3cg (phosphatidylinositol-4,5-bisphosphate 3-kinase catalytic subunit gamma): Pik3cg<tm1Ehi>/Pik3cg<tm1Ehi> PMID:15294162; Pik3cg<tm1Wym>/Pik3cg<tm1Wym> PMID:10669418; Pik3cg<tm2Ehi>/Pik3cg<tm2Ehi> PMID:17720808
- Plau (plasminogen activator, urokinase): Plau<tm1Mlg>/Plau<tm1Mlg> PMID:10880388; Plau<tm1Mlg>/Plau<tm1Mlg> PMID:11238111
- Plec (plectin): Plec<tm3Gwi>/Plec<tm3Gwi> PMID:16344482
- Plgrkt (plasminogen receptor, C-terminal lysine transmembrane protein): Plgrkt<tm1Lmls>/Plgrkt<tm1Lmls> PMID:27714956
- Ptges (prostaglandin E synthase): Ptges<tm1Aki>/Ptges<tm1Aki> PMID:15140897
- Ptk2b (PTK2 protein tyrosine kinase 2 beta): Ptk2b<tm1Schl>/Ptk2b<tm1Schl> PMID:12960403
- Ptn (pleiotrophin): Ptn<tm1Tmu>/Ptn<tm1Tmu> PMID:15482347
- Rel (Rel proto-oncogene, NFKB subunit): Rel<tm1Brv>/Rel<tm1Brv> PMID:9529314
- Rock1 (Rho-associated coiled-coil containing protein kinase 1): Rock1<tm1Liao>/Rock1<+> PMID:18414683
- S100a4 (S100 calcium binding protein A4): S100a4<tm1.1Abres>/S100a4<tm1.1Abres> PMID:20519440
- Selp (selectin, platelet): Selp<tm1Hyn>/Selp<tm1Hyn> PMID:7579454
- Spp1 (secreted phosphoprotein 1): Spp1<tm1Blh>/Spp1<tm1Blh> PMID:12466120
- Traf3ip2 (TRAF3 interacting protein 2): Traf3ip2<tm1Sbn>/Traf3ip2<tm1Sbn> PMID:19155511
- Trpv2 (transient receptor potential cation channel, subfamily V, member 2): Trpv2<tm1Mijc>/Trpv2<tm1Mijc> PMID:20118928

Phenotype: impaired macrophage chemotaxis
reduced diffusion or accumulation of macrophages in tissues or cells in response to a wide variety of substances released at the sites of inflammatory reactions
Identifier: MP:0003799
Synonyms: decreased macrophage recruitment; impaired macrophage migration; impaired macrophage recruitment; reduced macrophage recruitment
Parent terms: is a abnormal macrophage chemotaxis
